Organism: Mus musculus
Source: MSigDB 2026.2.Mm, GO biological process

Members (8):
- Dcp1a (decapping mRNA 1A)
- Ddx1 (DEAD box helicase 1)
- Ddx3x (DEAD box helicase 3, X-linked)
- Dhx9 (DExH-box helicase 9)
- Pak1 (p21 (RAC1) activated kinase 1)
- Ssb (small RNA binding exonuclease protection factor La)
- Tia1 (cytotoxic granule-associated RNA binding protein 1)
- Ybx1 (Y box protein 1)

Gene set: GOBP_PROTEIN_LOCALIZATION_TO_CYTOPLASMIC_STRESS_GRANULE
protein localization to cytoplasmic stress granule
Exact source: GO:1903608
